Organism: Mus musculus
Source: singleCellBase
Tissue: Epithelium

Markers, PMID 33378681 (1):
- Cd4 (CD4 antigen)

Cell type: CD4 T cells, Epithelium
Papers: Aging-Associated Alterations in Mammary Epithelia and Stroma Revealed by Single-Cell RNA Sequencing
